Organism: Homo sapiens
Source: Gene Ontology annotations
Aspect: biological process
Evidence codes: IEA electronic annotation; ISS sequence or structural similarity

Genes annotated directly (1):
- RBM24 (RNA binding motif protein 24): involved in, ISS; IEA

Further genes annotated to more specific terms (2):
- CYP26B1 (cytochrome P450 family 26 subfamily B member 1)
- TBX1 (T-box transcription factor 1)

GO term: positive regulation of skeletal muscle fiber differentiation
Any process that activates or increases the frequency, rate or extent of skeletal muscle fiber differentiation.
Identifier: GO:1902811
Synonyms: up regulation of skeletal muscle fiber differentiation; up-regulation of skeletal muscle fiber differentiation; upregulation of skeletal muscle fiber differentiation
Parent terms: is a positive regulation of myotube differentiation; is a regulation of skeletal muscle fiber differentiation; is a positive regulation of skeletal muscle cell differentiation
Regulates: positively regulates skeletal muscle fiber differentiation
Child terms with annotated genes: positive regulation of tongue muscle cell differentiation (2)
